Organism: Homo sapiens
Source: CellMarker 2.0
Tissue: Ovary
Condition: High-grade serous ovarian cancer

Marker genes (2):
- IL2RA (interleukin 2 receptor subunit alpha): experiment (PMID 34527431)
- FOXP3 (forkhead box P3): experiment (PMID 34527431)

Cell type: Regulatory T(Treg) cell, Ovary, High-grade serous ovarian cancer
Cell Ontology: CL:0000815
Papers: Stromal infiltrating mast cells identify immunoevasive subtype high-grade serous ovarian cancer with poor prognosis and inferior immunotherapeutic response. Oncoimmunology 2021 (PMID 34527431)
